PRRG2 (Homo sapiens): relations recorded in curated interaction databases

PRRG2 interacts with BAG3 (BioGRID) [PMID 23824909]; CRK (IntAct/BioGRID) [PMID 25814554]; FAM221A (BioGRID) [PMID 32296183]; FATE1 (BioGRID) [PMID 25416956, 32296183]; HNF4A (BIND) [PMID 14988562]; NEDD4 (HPRD) [PMID 11042109]; NEDD4L (IntAct/BioGRID) [PMID 23873930]; PXN (BIND) [PMID 15163412]; SGTA (BioGRID) [PMID 32296183]; VCL (BIND) [PMID 15163412]; WWTR1 (IntAct/BioGRID) [PMID 23873930]; YAP1 (IntAct/DIP/BioGRID) [PMID 17502622, 23873930, 25283809].